retrovirus
Homo sapiens, Harmonizome dataset GeneRIF Biological Term Annotations

Set type: biological term
Association: gene-biological term associations from literature-supported statements describing functions of genes
Measurement: association by literature curation

Genes (33):
RHOXF2, ROCK1, WWP2, TRIM5, ERVK-18, LIMK1, TLR4, APOBEC3G, IRGM, B3GALT5, ISG15, STAU1, NEWENTRY, CD46, SPRY2, KLK3, KCNN3, HNRNPA1, ZBTB32, APOBEC3C, GABBR1, HYAL2, CD14, SP1, ERVK-6,
ERVW-1, DYNC1H1, CXCR4, ERVK-7, SP3, TP53, VHL, AR
